TLK1
Homo sapiens, Harmonizome dataset Kinase Library Serine Threonine Kinome Atlas

tousled-like kinase 1. The protein encoded by this gene is a serine/threonine kinase that may be involved in the regulation of chromatin assembly. The encoded protein is only active when it is phosphorylated, and this phosphorylation is cell cycle-dependent, with the maximal activity of this protein coming during S phase. The catalytic activity of this protein is diminished by DNA damage and by blockage of DNA replication. Three transcript variants encoding different isoforms have been found for this gene. [provided by RefSeq, Nov 2011] (NCBI Entrez Gene Database, 9874)

Set type: kinase
Association: substrate-kinase associations from high-thorughput phosphoproteomics data
Measurement: protein phosphorylation by PSPA

Genes (100):
CDK13, FAM174C, SAP30L, PKMYT1, PPP1R1B, SON, BTK, ATXN2L, CYTIP, VTN, ZNF740, ABCF1, HNRNPA1L2, KMT2C, SMC1A, EFTUD2, SHCBP1, SPP1, TJP3, KAT5, TACC1, SDF4, BCL7C, BCL7B, SELPLG,
SMARCAD1, ZMYND8, ARHGAP18, LSG1, UBE2E1, INSIG2, AATF, ZNF609, UFL1, SEC62, MRTFA, TMEM41B, ESR1, MTMR3, MIER3, SRSF6, PHRF1, DPF2, HINT1, ZDBF2, MIER2, INO80B, CIAPIN1, EEF2K, MDC1,
TCOF1, ATAD5, AHCTF1, DNMT1, PTGES3, SCML2, IRAG2, DNAJB12, PODXL2, PRP4K, TAF1, CASP8AP2, ERCC5, PROSER2, OBSCN, RSRC1, BIVM-ERCC5, HNRNPA1, PLEKHF2, MSR1, NCAPH2, WAPL, PCM1, ZNF420, LSR,
AKAP11, CLASP2, CLASP1, MED1, TRAF7, MAP3K5, C1orf174, DCLRE1A, INTS1, CHD7, PRDM16, STAG2, KIF14, MYOZ1, LPXN, SH2D3A, CEP72, TANK, CHRM2, PPFIBP1, NFAT5, ZC3H4, UBR4, MCRS1, DBN1
